GO term: cysteine desulfurase activity
Species: Arabidopsis thaliana
Database: Gene Ontology annotations
Description: Catalysis of the reaction: L-cysteine + [enzyme]-cysteine = L-alanine + [enzyme]-S-sulfanylcysteine.
Identifier: GO:0031071
Parent terms: is a sulfurtransferase activity
Aspect: molecular function
Evidence codes: EXP inferred from experiment; IBA biological aspect of ancestor; IDA direct assay; IEA electronic annotation

Genes annotated directly (2):
- CPNIFS (chloroplastic NIFS-like cysteine desulfurase): enables, EXP PMID:12033984; IDA PMID:12427997; EXP PMID:15480755; EXP PMID:16455656; 2 more
- NFS1 (nitrogen fixation S (NIFS)-like 1): enables, IDA PMID:16437155; EXP PMID:17417719; IDA PMID:22511606; IEA; 1 more
